COQ9 (Saccharomyces cerevisiae): relations recorded in curated interaction databases

COQ9 interacts with ACO1 (BioGRID) [PMID 28539364]; ADI1 (BioGRID) [PMID 28539364]; CCR4 (BioGRID) [PMID 29158339]; CDC10 (BioGRID) [PMID 28539364]; COQ3 (IntAct/BioGRID) [PMID 17391640, 25631044, 28539364]; COQ4 (IntAct/BioGRID) [PMID 17391640, 24406904, 25631044, 28539364]; COQ5 (IntAct/BioGRID) [PMID 17391640, 25631044, 28539364]; COQ6 (IntAct/BioGRID) [PMID 17391640, 25631044, 28539364, 28736527]; COX4 (BioGRID) [PMID 28539364]; GAD1 (BioGRID) [PMID 28539364]; MRP1 (BioGRID) [PMID 28539364]; NAF1 (IntAct) [PMID 14690591]; PDB1 (BioGRID) [PMID 28539364]; RPS20 (BioGRID) [PMID 28539364]; RTN1 (BioGRID) [PMID 28539364]; SDH2 (BioGRID) [PMID 28539364]; SSA1 (IntAct) [PMID 19536198]; SSA2 (IntAct) [PMID 19536198]; STF1 (BioGRID) [PMID 28539364]; TPS2 (BioGRID) [PMID 28539364]; UGP1 (BioGRID) [PMID 28539364]; UTP18 (BioGRID) [PMID 28539364]; XRN1 (BioGRID) [PMID 28539364].
COQ9 is affected by FAD(3-) (IntAct) [PMID 14681455, 24470391]; iron cation (IntAct) [PMID 14681455, 24470391].
COQ9 is in a complex with COQ3 (IntAct) [PMID 14681455, 24470391]; COQ4 (IntAct) [PMID 14681455, 24470391]; COQ5 (IntAct) [PMID 14681455, 24470391]; COQ6 (IntAct) [PMID 14681455, 24470391].